# proteasome regulatory particle assembly

Organism: Caenorhabditis elegans
Source: Gene Ontology annotations
Aspect: biological process
Evidence codes: IBA biological aspect of ancestor; IEA electronic annotation

The aggregation, arrangement and bonding together of a mature, active proteasome regulatory particle complex.

Genes annotated directly (1):
- psmd-9 (putative 26S proteasome non-ATPase regulatory subunit 9): involved in, IEA; IBA

Identifier: GO:0070682
Synonyms: proteasome regulatory complex assembly
Parent terms: is a proteasome assembly
